mitotic DNA damage checkpoint signaling
Bos taurus, Gene Ontology annotations

A signal transduction process involved in mitotic DNA damage checkpoint.

Identifier: GO:0044773
Synonyms: intracellular signaling cascade involved in mitotic DNA damage checkpoint; mitotic DNA damage checkpoint; signal transduction involved in mitotic DNA damage checkpoint
Parent terms: is a DNA damage checkpoint signaling; is a mitotic DNA integrity checkpoint signaling
Child terms with annotated genes: mitotic G2 DNA damage checkpoint signaling (27); mitotic G1 DNA damage checkpoint signaling (4); mitotic intra-S DNA damage checkpoint signaling (8)
Aspect: biological process
Evidence codes: IEA electronic annotation

Genes annotated directly (1):
- TSNAX (translin associated factor X): involved in, IEA

Further genes annotated to more specific terms (39):
ABRAXAS1, ATF2, BABAM1, BABAM2, BLM, BRCA1, BRCC3, CCND1, CDK1, CDK5RAP3, CDKN1A, CHEK1, CHEK2, CLSPN, DONSON, DTL, FANCD2, FOXN3, FZR1, MRNIP, NBN, NEK11, NOP53, PLK1, RAD17,
RAD9B, RFWD3, RINT1, SDE2, TAOK1, TAOK2, TAOK3, TICRR, TIMELESS, TIPIN, TOPBP1, TRIM39, UIMC1, WAC
